# chrX 45274873 45275692

Organism: Sus scrofa
Source: miEAA, miRBase Cluster precursor

microRNAs (2):
ssc-mir-221, ssc-mir-222
